Organism: Gallus gallus
Source: Gene Ontology annotations
Aspect: biological process
Evidence codes: IBA biological aspect of ancestor

Genes annotated directly (1):
- BORCS5 (BLOC-1 related complex subunit 5): involved in, IBA

GO term: positive regulation of anterograde synaptic vesicle transport
Any process that activates or increases the frequency, rate or extent of anterograde synaptic vesicle transport.
Identifier: GO:1903744
Synonyms: up regulation of anterograde synaptic vesicle transport; up-regulation of anterograde synaptic vesicle transport; upregulation of anterograde synaptic vesicle transport
Parent terms: is a positive regulation of vesicle transport along microtubule; is a positive regulation of synaptic vesicle transport; is a regulation of anterograde synaptic vesicle transport
Regulates: positively regulates anterograde synaptic vesicle transport
